Organism: Sus scrofa
Source: Gene Ontology annotations
Aspect: biological process
Evidence codes: IEA electronic annotation; ISS sequence or structural similarity

Genes annotated directly (1):
- PDE2A (phosphodiesterase 2A): involved in, ISS

Genes annotated directly: involved in, IEA (4):
CD4 CSF2 ETV3 NPR2

GO term: cellular response to granulocyte macrophage colony-stimulating factor stimulus
Any process that results in a change in state or activity of a cell (in terms of movement, secretion, enzyme production, gene expression, etc.) as a result of a granulocyte macrophage colony-stimulating factor stimulus.
Identifier: GO:0097011
Synonyms: cellular response to GM-CSF stimulus
Parent terms: is a cellular response to cytokine stimulus; is a response to granulocyte macrophage colony-stimulating factor
